Organism: Candidozyma auris
Source: Gene Ontology annotations
Aspect: biological process
Evidence codes: IEA electronic annotation

Genes annotated directly: acts upstream of or within, IEA (5):
B9J08_002453 B9J08_000013 CJI97_000230 CJI97_001329 CJI97_004671

GO term: L-leucine biosynthetic process
The chemical reactions and pathways resulting in the formation of L-leucine, 2-amino-4-methylpentanoic acid.
Identifier: GO:0009098
Synonyms: L-leucine anabolism; L-leucine biosynthesis; L-leucine formation; L-leucine synthesis
Parent terms: is a L-leucine metabolic process; is a pyruvate family amino acid biosynthetic process; is a branched-chain amino acid biosynthetic process
